embryonic hemopoiesis
Xenopus laevis, Gene Ontology annotations

The stages of blood cell formation that take place within the embryo.

Identifier: GO:0035162
Synonyms: embryonic haematopoiesis; embryonic haemopoiesis; embryonic hematopoiesis
Parent terms: is a hemopoiesis; is a embryonic organ development
Child terms with annotated genes: primitive hemopoiesis (2)
Aspect: biological process
Evidence codes: ISS sequence or structural similarity

Genes annotated directly (1):
- hhex.L (hematopoietically expressed homeobox L homeolog): acts upstream of or within, ISS

Further genes annotated to more specific terms (2):
- nap1l1.S (nucleosome assembly protein 1 like 1 S homeolog)
- nap1l1.L (nucleosome assembly protein 1 like 1 L homeolog)
